Gene set: GOMF_ACYLTRANSFERASE_ACTIVITY
Species: Homo sapiens
Database: MSigDB 2026.2.Hs, GO molecular function
Description: acyltransferase activity
Exact source: GO:0016746

Members (749):
AANAT, ABHD14A, ABHD14B, ABHD4, ABHD5, ABHD8, ACAA1, ACAA2, ACAT1, ACAT2, ACLY, ACSM1, ACSM2A, ACSM2B, ACSM3, ACSM4, ACSM5, ACSM6, AGPAT1, AGPAT2, AGPAT3, AGPAT4, AGPAT5, AKTIP, ALAS1,
ALAS2, AMFR, ANAPC10, ANAPC11, ANAPC4, ANKIB1, AREL1, ARIH1, ARIH2, ARK2C, ARK2N, ARMC5, ASB1, ASB12, ASB2, ASB4, ASPG, ASPNAT, ATAT1, ATE1, ATF2, ATG10, ATG12, ATG16L1, ATG3,
ATG5, AWAT1, AWAT2, BAAT, BARD1, BCOR, BFAR, BIRC2, BIRC3, BIRC6, BIRC7, BIRC8, BLOC1S1, BRAP, BRCA1, BRD1, BRPF1, BRPF3, BSPRY, BTRC, C10orf90, CASD1, CBL, CBLB, CBLC,
CBLL1, CBLL2, CBX4, CCNB1IP1, CDC23, CDC34, CDC42, CDKN2A, CDY1, CDY1B, CDY2A, CDY2B, CERS1, CERS2, CERS3, CERS4, CERS5, CERS6, CHAT, CHFR, CLN5, CLOCK, CLYBL, CNOT4, COP1,
CPT1A, CPT1B, CPT1C, CPT2, CRAT, CREBBP, CRLS1, CROT, CS, CUL2, CUL3, CUL4A, CUL5, CUL9, DBT, DCST1, DCUN1D1, DCUN1D2, DCUN1D3, DCUN1D4, DCUN1D5, DDB2, DGAT1, DGAT2, DGAT2L6,
DLAT, DLST, DTL, DTX1, DTX2, DTX3, DTX3L, DTX4, DZIP3, E4F1, EGR2, ELOVL1, ELOVL2, ELOVL3, ELOVL4, ELOVL5, ELOVL6, ELOVL7, ELP3, EP300, EPB42, ESCO1, ESCO2, F13A1, FANCL,
FASN, FBXL14, FBXL21P, FBXL22, FBXL3, FBXL5, FBXL6, FBXO10, FBXO11, FBXO17, FBXO2, FBXO21, FBXO22, FBXO24, FBXO25, FBXO27, FBXO3, FBXO30, FBXO4, FBXO40, FBXO44, FBXO6, FBXO7, FBXO9, FBXW11,
FBXW2, G2E3, GCAT, GGT1, GGT5, GID4, GLUL, GLYAT, GLYATL1, GLYATL1B, GLYATL2, GLYATL3, GNPAT, GNPNAT1, GPAM, GPAT2, GPAT3, GPAT4, GTF2B, GTF3C4, HACE1, HADHA, HADHB, HAT1, HDAC4,
HDAC6, HDAC7, HECTD1, HECTD2, HECTD3, HECTD4, HECW1, HECW2, HERC1, HERC2, HERC2P3, HERC3, HERC4, HERC5, HERC6, HGSNAT, HHAT, HLTF, HMGCS1, HMGCS2, HUWE1, IFNB1, ING3, ING4, IRF2BP1,
IRF2BPL, ITCH, JADE1, JADE2, KAT14, KAT2A, KAT2B, KAT5, KAT6A, KAT6B, KAT7, KAT8, KCMF1, KIAA1586, KLHL13, KLHL20, KLHL21, KLHL42, KLHL9, LCAT, LCLAT1, LIPT1, LIPT2, LMO7, LNX1,
LNX2, LONRF1, LONRF2, LONRF3, LPCAT1, LPCAT2, LPCAT3, LPCAT4, LPGAT1, LRAT, LRSAM1, LTN1, MAEA, MAGEL2, MALT1, MAP3K1, MARCHF1, MARCHF10, MARCHF11, MARCHF2, MARCHF3, MARCHF4, MARCHF5, MARCHF6, MARCHF7,
MARCHF8, MARCHF9, MBOAT1, MBOAT2, MBOAT4, MBOAT7, MCAT, MCM3AP, MDM2, MEAF6, MED1, MED10, MED11, MED12, MED17, MED21, MED30, MED31, MED7, MED8, MEFV, MEX3C, MGRN1, MIB1, MIB2,
MID1, MID2, MKRN1, MKRN2, MKRN3, MOGAT1, MOGAT2, MOGAT3, MSL2, MUL1, MYCBP2, MYLIP, NAA10, NAA11, NAA15, NAA16, NAA20, NAA30, NAA40, NAA50, NAA60, NAA80, NAGS, NAT1, NAT10,
NAT14, NAT16, NAT2, NAT8, NAT8B, NAT9, NCCRP1, NCOA1, NCOA3, NEDD4, NEDD4L, NEURL1, NEURL1B, NEURL2, NEURL3, NEURL4, NFX1, NHLRC1, NHLRC3, NMT1, NMT2, NOSIP, NSMCE1, NSMCE2, NT5C2,
NXPE1, OBI1, OSGEP, OSGEPL1, OXSM, PAFAH1B2, PAFAH1B3, PAFAH2, PCGF3, PCGF5, PDHX, PDZRN3, PELI1, PELI2, PELI3, PEX10, PEX2, PHF10, PHF7, PIAS1, PIAS2, PIAS3, PIAS4, PIGW, PJA1,
PJA2, PLA2G15, PLA2G4A, PLA2G4C, PLA2G4E, PLAAT1, PLAAT2, PLAAT3, PLAAT4, PLAAT5, PLD3, PLD4, PML, PNPLA1, PNPLA2, PNPLA3, PNPLA4, PNPLA5, PORCN, PPIL2, PPP1R11, PRDX6, PRKN, PRPF19, QPCT,
QPCTL, RABGEF1, RAD18, RAD54L2, RAG1, RANBP2, RBBP6, RBCK1, RBX1, RC3H1, RC3H2, RCHY1, RFFL, RFPL1, RFPL2, RFPL3, RFPL4A, RFPL4AL1, RFPL4B, RFWD3, RGPD1, RGPD2, RGPD3, RGPD4, RGPD5,
RGPD6, RGPD8, RING1, RLIM, RMND5A, RMND5B, RNF10, RNF103, RNF11, RNF111, RNF112, RNF113A, RNF113B, RNF114, RNF115, RNF121, RNF122, RNF123, RNF125, RNF126, RNF128, RNF13, RNF130, RNF133, RNF135,
RNF138, RNF139, RNF14, RNF141, RNF144A, RNF144B, RNF145, RNF146, RNF148, RNF149, RNF150, RNF151, RNF152, RNF157, RNF166, RNF167, RNF168, RNF169, RNF170, RNF175, RNF180, RNF181, RNF182, RNF183, RNF185,
RNF186, RNF187, RNF19A, RNF19B, RNF2, RNF20, RNF208, RNF212, RNF212B, RNF213, RNF214, RNF215, RNF216, RNF217, RNF220, RNF223, RNF225, RNF227, RNF228, RNF25, RNF26, RNF31, RNF34, RNF38, RNF39,
RNF4, RNF40, RNF41, RNF43, RNF44, RNF5, RNF6, RNF7, RNF8, RNFT1, RNFT2, RPGR, RSPRY1, SAT1, SAT2, SATL1, SCP2, SH3GLB1, SH3RF1, SH3RF2, SH3RF3, SHARPIN, SHPRH, SIAH1, SIAH2,
SIAH3, SIRT1, SIRT2, SIRT3, SIRT4, SIRT5, SIRT6, SIRT7, SMARCE1, SMURF1, SMURF2, SOAT1, SOAT2, SPHK1, SPTLC1, SPTLC2, SPTLC3, SPTSSA, SPTSSB, STUB1, SUMO3, SYVN1, TADA2A, TAF1, TAF10,
TAF1L, TAF9, TAFAZZIN, TGM1, TGM2, TGM3, TGM4, TGM5, TGM6, TGM7, TLCD3B, TMEM129, TMEM68, TNFAIP3, TOPORS, TRAF2, TRAF3, TRAF3IP2, TRAF4, TRAF5, TRAF6, TRAF7, TRAIP, TRIM10, TRIM11,
TRIM13, TRIM14, TRIM15, TRIM16, TRIM17, TRIM2, TRIM21, TRIM22, TRIM23, TRIM24, TRIM25, TRIM26, TRIM27, TRIM28, TRIM3, TRIM31, TRIM32, TRIM33, TRIM34, TRIM35, TRIM36, TRIM37, TRIM38, TRIM39, TRIM4,
TRIM40, TRIM41, TRIM43, TRIM43B, TRIM44, TRIM45, TRIM47, TRIM48, TRIM49, TRIM49B, TRIM49C, TRIM49D1, TRIM49D2, TRIM5, TRIM50, TRIM51, TRIM51G, TRIM52, TRIM54, TRIM55, TRIM56, TRIM58, TRIM59, TRIM6, TRIM60,
TRIM61, TRIM62, TRIM63, TRIM64, TRIM64B, TRIM64C, TRIM65, TRIM66, TRIM68, TRIM69, TRIM7, TRIM71, TRIM72, TRIM73, TRIM74, TRIM75, TRIM77, TRIM8, TRIM9, TRIML1, TRIML2, TRIP12, TTC3, UBA3, UBE2A,
UBE2B, UBE2C, UBE2D1, UBE2D2, UBE2D3, UBE2D4, UBE2E1, UBE2E2, UBE2E3, UBE2F, UBE2G1, UBE2G2, UBE2H, UBE2I, UBE2J1, UBE2J2, UBE2K, UBE2L3, UBE2L5, UBE2L6, UBE2M, UBE2N, UBE2NL, UBE2O, UBE2Q1,
UBE2Q2, UBE2QL1, UBE2R2, UBE2S, UBE2T, UBE2U, UBE2W, UBE2Z, UBE3A, UBE3B, UBE3C, UBE3D, UBE4A, UBE4B, UBL4A, UBOX5, UBR1, UBR2, UBR3, UBR4, UBR5, UBR7, UFC1, UFL1, UHRF1,
UHRF2, USP22, VHL, VPS11, VPS18, WDR24, WDSUB1, WSB1, WWP1, WWP2, XIAP, YKT6, ZBED1, ZDHHC1, ZDHHC11, ZDHHC11B, ZDHHC12, ZDHHC13, ZDHHC14, ZDHHC15, ZDHHC16, ZDHHC17, ZDHHC18, ZDHHC19, ZDHHC2,
ZDHHC20, ZDHHC21, ZDHHC22, ZDHHC23, ZDHHC24, ZDHHC3, ZDHHC4, ZDHHC5, ZDHHC6, ZDHHC7, ZDHHC8, ZDHHC9, ZFP91, ZMIZ1, ZMIZ2, ZNF451, ZNF598, ZNF738, ZNFX1, ZNRF1, ZNRF2, ZNRF3, ZNRF4, ZSWIM2
